Organism: Homo sapiens
Source: ChEA3 tissue library, heart
Content: genes co-expressed with the factor in samples of this tissue

Co-expressed genes (300):
ZNF616, ESCO1, ZFYVE9, ZW10, ZNF329, PWWP2A, ZNF35, PIK3R4, ICE1, ZBTB24, ZSCAN29, ARFGEF1, NUP205, UTP20, ZNF737, POLR2D, SUDS3, WDR43, S100PBP, MEX3C, DHX8, TTC17, NUP153, USP32, SRBD1,
TOPBP1, ACACA, ZNF623, ZNF644, SLC37A3, ZNF473, DDX55, APAF1, ZGRF1, SMARCAD1, PIK3C3, DDX20, PRDM10, CHD8, ZNF430, ZNF551, WDR75, SENP5, SDAD1, RPGRIP1L, PPP4R1, COA7, CENPC, SLC30A6, LARS1,
SCAF8, XRN2, RBM12, ICE2, ZNF426, AHCTF1, ZNF215, POLR3C, GPALPP1, TNKS2, PHF20, SETD2, ZNF268, NUP155, ZSCAN25, JMJD1C, MED1, CDKAL1, TNKS, CCDC77, ZNF207, AASDH, WAPL, HEATR6, ZNF836,
ZNF138, PCGF6, KIAA0753, ZCCHC4, ZKSCAN5, NUP98, BLTP3B, ZKSCAN3, GDI2, NOC3L, NCBP1, ZSCAN12, CHD2, TCF20, DDX31, LRP6, RRP1B, BAZ1B, SRFBP1, CAMSAP2, GTF2H3, INVS, ZNF195, ZNF7, ZNF627,
TAF1B, INTS2, VEZT, WDCP, ZNF16, RANBP2, WDR35, ZBTB34, PDCD11, ANAPC1, TAF2, TTI1, ZNF708, HAUS6, BMPR1A, TP53BP1, TSR1, GS1-124K5.2, METTL2A, WDR11, TPP2, ARID2, ZNF788P, ZNF3, TCF12,
SLC60A2, ZNF587, ZBTB33, ZNF557, NUP58, GEN1, CEP89, ZBED6, CDK13, SLC35B4, NUP50, FLVCR1, DDX52, MAPK8, RAPGEF6, ZMYM1, AKAP10, POFUT3, TOPORS, NUFIP2, PPP4R3A, TMEM184C, UGGT1, SUV39H2, ZNF681,
BTBD7, ZBED4, CKAP5, GON4L, SYNRG, UBR5, YEATS2, HPS4, CD2AP, SMC6, ECD, ZNF318, ZNF101, ZRANB3, MIS18BP1, SMAD2, NAA35, ATF2, PALS1, ZNF146, NFYA, HIVEP1, USP9X, TRMT11, ZNF451,
WDR19, SF3A3, MEIOC, RNGTT, URB2, ZMYND8, BDP1, ZNF134, ZNF606, RAD54B, GART, TRNT1, GEMIN5, ZFP62, PHAX, CHEK1, HINFP, RPS6KC1, MPHOSPH9, ABHD17B, MED17, BAG4, CLTC, HTT, SKIL,
NDC1, ZDHHC13, DDX18, ZUP1, SOCS4, RFX7, TLK2, POLR1B, ARID4B, PAXIP1, CCDC15, LIN54, TTC27, NOM1, DCAF13, TADA2A, CRNKL1, RFWD3, PALS2, EXOSC2, XRCC5, UBXN7, CHD1L, ZNF749, RNF34,
SELENOI, NOL9, IREB2, PRR14L, IARS1, ZNF850, ZIK1, NIPBL, ZNF510, UMPS, SRPK1, TPR, GUSBP5, USP8, ZFP82, MED23, MTMR2, OTUD3, ACTL6A, ZNF823, KANSL1, DESI2, OSBPL8, GPD2, HLCS,
SEC24A, ZNF841, AL109923.1, ZNF92, ECT2, CDC23, IPO5, SLX4IP, SS18, ZSCAN22, RBBP8, QSER1, CEP162, SETX, UTP25, CAPRIN1, NEDD1, AIRIM, DOCK7, MAGI3, ZNF660, CEP350, DENND4C, CWC22, IPO9,
DSCC1, ZNF507, RASSF8, ZKSCAN4, THAP12, ZNF85, CCDC138, VIRMA, TATDN2P2, SLC71A1, CENPK, MAN2A1, PGBD1, CTD-2561J22.2, DHX40, ZDBF2, TRIM5, GFOD2, SMC3, TNPO1, SP1, NUDCD1, AP3B1, LATS1, MBTD1

Transcription factor: ZNF669 (zinc finger protein 669)
